Organism: Drosophila melanogaster
Source: Gene Ontology annotations
Aspect: molecular function
Evidence codes: IEA electronic annotation

Genes annotated directly (2):
- Pepck2: enables, IEA
- Pepck1: enables, IEA

GO term: phosphoenolpyruvate carboxykinase activity
Catalysis of the reaction: phosphate + oxaloacetate = phosphoenolpyruvate + CO2 + other reaction products.
Identifier: GO:0004611
Parent terms: is a carboxy-lyase activity
Child terms with annotated genes: phosphoenolpyruvate carboxykinase (GTP) activity (2)
